Gene set: Extravillous trophoblast - Placenta
Species: Homo sapiens
Database: Enrichr library HuBMAP ASCTplusB augmented 2022
Set type: marker genes of a cell type
Resource: https://hubmapconsortium.github.io/ccf-asct-reporter/

Genes (103):
- ABCD1 (ATP binding cassette subfamily D member 1)
- ABTB2 (ankyrin repeat and BTB domain containing 2)
- ADAMTSL4 (ADAMTS like 4)
- ADIRF (adipogenesis regulatory factor)
- AP1M2 (adaptor related protein complex 1 subunit mu 2)
- ARHGEF16 (Rho guanine nucleotide exchange factor 16)
- ARHGEF5 (Rho guanine nucleotide exchange factor 5)
- ARID3B (AT-rich interaction domain 3B)
- ASS1 (argininosuccinate synthase 1)
- BCAR3 (BCAR3 adaptor protein, NSP family member)
- C22orf23 (chromosome 22 open reading frame 23)
- CASTOR1 (cytosolic arginine sensor for mTORC1 subunit 1)
- CEBPA (CCAAT enhancer binding protein alpha)
- CHPF (chondroitin polymerizing factor)
- CLDN4 (claudin 4)
- CNOT12 (CCR4-NOT transcription complex subunit 12)
- CRYBG2 (crystallin beta-gamma domain containing 2)
- DDB1 (damage specific DNA binding protein 1)
- DUSP5 (dual specificity phosphatase 5)
- EFHD1 (EF-hand domain family member D1)
- EFNA1 (ephrin A1)
- EFNB1 (ephrin B1)
- ELMO3 (engulfment and cell motility 3)
- EML2 (EMAP like 2)
- EPAS1 (endothelial PAS domain protein 1)
- ESRRA (estrogen related receptor alpha)
- FAAH (fatty acid amide hydrolase)
- FBLN1 (fibulin 1)
- FOLR1 (folate receptor alpha)
- FOXO4 (forkhead box O4)
- FSTL3 (follistatin like 3)
- FURIN (furin, paired basic amino acid cleaving enzyme)
- GAA (alpha glucosidase)
- GAB2 (GRB2 associated binding protein 2)
- GDF15 (growth differentiation factor 15)
- GDPD3 (glycerophosphodiester phosphodiesterase domain containing 3)
- GDPD5 (glycerophosphodiester phosphodiesterase domain containing 5)
- GPX3 (glutathione peroxidase 3)
- GRB7 (growth factor receptor bound protein 7)
- H2BC21 (H2B clustered histone 21)
- HDAC5 (histone deacetylase 5)
- HID1 (HID1 domain containing)
- HLA-G (major histocompatibility complex, class I, G)
- HSPB8 (heat shock protein family B (small) member 8)
- HTATIP2 (HIV-1 Tat interactive protein 2)
- IRF6 (interferon regulatory factor 6)
- ITGB4 (integrin subunit beta 4)
- ITPKC (inositol-trisphosphate 3-kinase C)
- JUP (junction plakoglobin)
- KRT18 (keratin 18)
- KRT7 (keratin 7)
- KRT8 (keratin 8)
- LRP1 (LDL receptor related protein 1)
- LRRC32 (leucine rich repeat containing 32)
- LYPD3 (LY6/PLAUR domain containing 3)
- MCAM (melanoma cell adhesion molecule)
- MMP15 (matrix metallopeptidase 15)
- MROH1 (maestro heat like repeat family member 1)
- NCSTN (nicastrin)
- NEURL1 (neuralized E3 ubiquitin protein ligase 1)
- NHSL3 (NHS like 3)
- NIBAN2 (niban apoptosis regulator 2)
- PGAP3 (post-GPI attachment to proteins phospholipase 3)
- PHETA2 (PH domain containing endocytic trafficking adaptor 2)
- PIK3C2B (phosphatidylinositol-4-phosphate 3-kinase catalytic subunit type 2 beta)
- PISD (phosphatidylserine decarboxylase)
- PKP3 (plakophilin 3)
- PLEKHF1 (pleckstrin homology and FYVE domain containing 1)
- PLEKHG6 (pleckstrin homology and RhoGEF domain containing G6)
- PLXNB1 (plexin B1)
- PPARD (peroxisome proliferator activated receptor delta)
- PPL (periplakin)
- PPP1R3B (protein phosphatase 1 regulatory subunit 3B)
- PRKCZ (protein kinase C zeta)
- PRSS8 (serine protease 8)
- PWWP2B (PWWP domain containing 2B)
- PXDC1 (PX domain containing 1)
- RAPGEF1 (Rap guanine nucleotide exchange factor 1)
- RASL11B (RAS like family 11 member B)
- RHBDF1 (rhomboid 5 homolog 1)
- SEMA7A (semaphorin 7A (JohnMiltonHagen blood group))
- SERINC2 (serine incorporator 2)
- SIDT2 (SID1 transmembrane family member 2)
- SIN3B (SIN3 transcription regulator family member B)
- SLC16A5 (solute carrier family 16 member 5)
- SLC29A3 (solute carrier family 29 member 3)
- SLC44A2 (solute carrier family 44 member 2 (CTL2 blood group))
- SLC5A6 (solute carrier family 5 member 6)
- SLC9A1 (solute carrier family 9 member A1)
- SMPDL3A (sphingomyelin phosphodiesterase acid like 3A)
- SOX13 (SRY-box transcription factor 13)
- SPINT1 (serine peptidase inhibitor, Kunitz type 1)
- ST3GAL4 (ST3 beta-galactoside alpha-2,3-sialyltransferase 4)
- STARD10 (StAR related lipid transfer domain containing 10)
- STK40 (serine/threonine kinase 40)
- TBC1D10A (TBC1 domain family member 10A)
- TEAD3 (TEA domain transcription factor 3)
- TINAGL1 (tubulointerstitial nephritis antigen like 1)
- TMEM184B (transmembrane protein 184B)
- ULK1 (unc-51 like autophagy activating kinase 1)
- UNC13D (unc-13 homolog D)
- YPEL3 (yippee like 3)
- ZBTB7B (zinc finger and BTB domain containing 7B)
